Curated Gene Ontology annotations of one organism
Evidence codes: ISS sequence or structural similarity

mitochondrial inner membrane (cellular component, GO:0005743)
- MT-CYB (Cytochrome b): located in, ISS

Organism: Octodontomys gliroides
